Organism: Saccharomyces cerevisiae S288C
Source: Alliance of Genome Resources disease annotations
Evidence codes: IEA electronic annotation

Associated genes (8):
- AIM14 (putative metalloreductase): marker via orthology, IEA based on DUOX1 (Hsa)
- CPR1 (peptidylprolyl isomerase CPR1): implicated via orthology, IEA based on PPIA (Hsa)
- CPR3 (peptidylprolyl isomerase CPR3): implicated via orthology, IEA based on PPIA (Hsa)
- CTA1 (catalase A): implicated via orthology, IEA based on CAT (Hsa)
- CTT1 (catalase T): implicated via orthology, IEA based on CAT (Hsa)
- FRE5 (putative ferric-chelate reductase): marker via orthology, IEA based on DUOX1 (Hsa)
- FRE8 (putative ferric-chelate reductase): marker via orthology, IEA based on DUOX1 (Hsa)
- VPS1 (dynamin-like GTPase VPS1): implicated via orthology, IEA based on MX1 (Hsa)

Disease: influenza
A viral infectious disease that results in infection, located in respiratory tract, has material basis in Influenzavirus A (Alphainfluenzavirus), has material basis in Influenzavirus B (Betainfluenzavirus), or has material basis in Influenzavirus C (Gammainfluenzavirus), which are transmitted by droplet spread of oronasal secretions during coughing, sneezing, or talking from an infected person. It is a highly contagious disease that affects birds and mammals and has symptom chills, has symptom fever, has symptom sore throat, has symptom runny nose, has symptom muscle pains, has symptom severe headache, has symptom cough, and has symptom weakness.
Identifier: DOID:8469
Synonyms: flu; grippe; influenza with non-respiratory manifestation; influenza with other manifestations
Parent terms: is a respiratory system disease; is a Orthomyxoviridae Infections
Child terms with annotated genes: avian influenza (1)
